Organism: Homo sapiens
Source: Harmonizome dataset GO Biological Process Annotations 2023
Set type: biological process
Association: gene-biological process associations from curated gene annotations
Measurement: association by literature curation

Genes (8):
- ADH4 (alcohol dehydrogenase 4 (class II), pi polypeptide)
- ADH5 (alcohol dehydrogenase 5 (class III), chi polypeptide)
- AGXT (alanine--glyoxylate aminotransferase)
- AGXT2 (alanine--glyoxylate aminotransferase 2)
- ALDH2 (aldehyde dehydrogenase 2 family member)
- ALDH3B1 (aldehyde dehydrogenase 3 family member B1)
- HOGA1 (4-hydroxy-2-oxoglutarate aldolase 1)
- PDXP (pyridoxal phosphatase)

Gene set: aldehyde catabolic process
The chemical reactions and pathways resulting in the breakdown of aldehydes, any organic compound with the formula R-CH=O. (Gene Ontology, GO_0046185)
Link: http://amigo.geneontology.org/amigo/term/GO_0046185
